# WP69 TCR Signaling Pathway

Organism: Homo sapiens
Source: miEAA, miRWalk Pathways mature

microRNAs (154):
hsa-miR-33a-5p, hsa-miR-335-5p, hsa-miR-32-5p, hsa-miR-196b-5p, hsa-miR-330-3p, hsa-miR-29b-3p, hsa-miR-192-5p, hsa-miR-421, hsa-miR-23b-3p, hsa-miR-125a-5p, hsa-miR-141-3p, hsa-miR-877-3p, hsa-miR-29c-3p, hsa-miR-489-3p, hsa-miR-425-5p, hsa-miR-34b-5p, hsa-miR-324-5p, hsa-miR-302a-3p, hsa-miR-199a-3p, hsa-miR-149-5p, hsa-miR-16-5p, hsa-miR-181d-5p, hsa-miR-184, hsa-miR-7-5p, hsa-miR-128-3p,
hsa-miR-186-5p, hsa-miR-223-3p, hsa-miR-296-3p, hsa-miR-15a-5p, hsa-miR-376a-3p, hsa-miR-20a-5p, hsa-miR-424-5p, hsa-miR-19b-3p, hsa-miR-340-5p, hsa-miR-429, hsa-miR-143-3p, hsa-miR-302c-3p, hsa-miR-744-5p, hsa-miR-26a-5p, hsa-miR-146b-5p, hsa-miR-1260b, hsa-miR-29a-3p, hsa-miR-484, hsa-miR-877-5p, hsa-miR-17-5p, hsa-miR-224-5p, hsa-miR-330-5p, hsa-miR-17-3p, hsa-miR-1226-5p, hsa-miR-185-5p,
hsa-miR-3187-3p, hsa-miR-302d-3p, hsa-miR-193b-3p, hsa-miR-203a-3p, hsa-miR-133a-3p, hsa-miR-146a-5p, hsa-miR-182-5p, hsa-miR-200a-3p, hsa-miR-346, hsa-miR-221-3p, hsa-miR-101-3p, hsa-miR-195-5p, hsa-miR-106b-5p, hsa-miR-149-3p, hsa-miR-124-3p, hsa-miR-151a-3p, hsa-miR-451a, hsa-miR-633, hsa-miR-27b-3p, hsa-miR-199a-5p, hsa-miR-34c-5p, hsa-miR-138-5p, hsa-miR-183-5p, hsa-miR-140-3p, hsa-miR-191-5p,
hsa-let-7a-5p, hsa-miR-34a-5p, hsa-miR-93-3p, hsa-miR-24-3p, hsa-miR-423-5p, hsa-miR-483-5p, hsa-miR-181a-5p, hsa-miR-92a-3p, hsa-miR-100-5p, hsa-miR-200b-3p, hsa-miR-98-5p, hsa-miR-423-3p, hsa-miR-374b-5p, hsa-let-7f-5p, hsa-let-7c-5p, hsa-miR-28-5p, hsa-miR-370-3p, hsa-miR-218-5p, hsa-miR-378a-3p, hsa-miR-769-5p, hsa-miR-139-5p, hsa-miR-222-3p, hsa-miR-125b-5p, hsa-miR-107, hsa-miR-210-3p,
hsa-miR-504-5p, hsa-miR-92b-3p, hsa-miR-155-5p, hsa-miR-137-3p, hsa-miR-200c-3p, hsa-miR-26b-5p, hsa-miR-93-5p, hsa-miR-216a-5p, hsa-miR-103a-3p, hsa-miR-96-5p, hsa-miR-30b-5p, hsa-miR-21-5p, hsa-miR-302b-3p, hsa-miR-320b, hsa-miR-373-3p, hsa-miR-15b-5p, hsa-miR-1301-3p, hsa-miR-766-3p, hsa-miR-10a-5p, hsa-miR-342-3p, hsa-miR-433-3p, hsa-miR-331-3p, hsa-miR-122-5p, hsa-miR-497-5p, hsa-miR-377-3p,
hsa-miR-204-5p, hsa-miR-34b-3p, hsa-miR-130b-5p, hsa-miR-320a-3p, hsa-miR-1914-3p, hsa-miR-30c-5p, hsa-let-7e-5p, hsa-miR-3605-3p, hsa-miR-129-1-3p, hsa-miR-30e-3p, hsa-miR-126-3p, hsa-miR-30a-5p, hsa-miR-106b-3p, hsa-miR-214-3p, hsa-miR-744-3p, hsa-miR-608, hsa-let-7b-5p, hsa-miR-132-3p, hsa-miR-30e-5p, hsa-miR-106a-5p, hsa-miR-1-3p, hsa-miR-615-3p, hsa-miR-375-3p, hsa-miR-365a-3p, hsa-miR-9-5p,
hsa-miR-215-5p, hsa-miR-196a-5p, hsa-miR-23a-3p, hsa-miR-193b-5p
